GO term: kinetochore binding
Species: Drosophila melanogaster
Database: Gene Ontology annotations
Description: Binding to a kinetochore, a proteinaceous structure on a condensed chromosome, beside the centromere, to which the spindle fibers are attached.
Identifier: GO:0043515
Parent terms: is a binding
Aspect: molecular function
Evidence codes: IDA direct assay

Genes annotated directly (1):
- Kebab (Kinetochore and EB1 associated basic protein): enables, IDA PMID:21912673
